# ZNF248 (zinc finger protein 248)

Organism: Homo sapiens
Source: ChEA3 tissue library, skin
Content: genes co-expressed with the factor in samples of this tissue

Co-expressed genes (300):
USP6 ZC2HC1A PCMTD1 USP32P1 ALG13 FBXW7 ZRANB2 SS18L1 SPAG16 KMT2E CEACAMP3 ARGLU1 AP000936.5 ZNF548 TMEM168 RP11-700P18.2 FAM204A AGGF1P2 MEAF6 TRA2A RIOX2 ZNF273 PDCD4 TRIT1 NDUFA5
NFIB RP5-1042K10.12 ZFP14 PGGT1B GATM N4BP2L1 OTUD7A ZC3H11A MAP4K5 NKAPD1 CH507-9B2.9 CARF MRFAP1L1 VPS36 BTC RP13-254B10.1 FAM76B SLC25A27 GTF2IRD1P1 RP11-453E17.4 ARHGAP12 MBTD1 MAT2B PEX11B TRAPPC6B
RPL23 USP32P2 CBR4 CNTD1 AGGF1P1 PCMTD2 RCOR3 EAF1 YPEL2 CNTNAP3B CLDN8 RP11-569G9.7 OBI1 CTD-2287O16.1 AADACL2 FAM135A CDC37L1 C1orf56 RAB1A ZNF677 PRDM1 NPY1R NACA4P CCDC152 PHYHIPL
ID4 TFAP2C RP11-553K23.2 CLIP4 HNRNPH1 LRRC1 ANKRD46 AXIN2 MKRN1 NADK2 CTD-2290C23.1 LMBRD1 TTC32 N4BP2L2 SIAH1 HIPK1 FAM153A SMARCAD1 ZFAND6 CLEC2A SLC30A9 RAB40B MAP3K1 CD1A RMND5A
EPS15 ATAD2B ZNF418 ASB7 MYLIP DPY19L4 TMPRSS11GP CPEB3 GAN PANK1 GIPC2 COIL PPP4R3A OARD1 PREPL ATF7IP2 GABARAPL2 ZBTB18 ADAM20 RAB14 NEBL ATF1 BCL11B KIF21A HOXA3
THAP5 PCDHB14 MOB1B CMAHP TMEM65 R3HDM2 TMEM144 CA13 RP11-35D5.4 CLCN3 CENPC EPM2AIP1 YTHDC1 UBE2E2 L3MBTL4 PLEKHA1 CR769776.3 KCTD18 REST LRIG2 TIA1 GLCCI1 CDC42SE2 GLB1L3 HYCC2
TAL1 TNFRSF19 SMPDL3A P2RY14 WDSUB1 ACADL MAF CPEB2 SLC22A5 CD1E MFSD8 EIF4E CLDND1 FBXO3 OTUD1 MOB4 TIFA ARLN HACE1 LRRC75A RABL2A SH3BP2 MTHFD2L MMD KLRF2
NAP1L2 HAL ATG14 POLR2M ARHGEF26 RNF149 NAB1 GABPB2 RNPC3 CLINT1 PPP1R2 ARID4B C5orf15 P2RY1 CD9 TMEM106B SLC49A4 SRGAP2C AC025335.1 NPTN MBIP ATP7A ZNF585A LMBRD2 SLITRK2
RWDD3 FAM153B TSPAN13 MYLK4 CHPT1 FRY BRWD3 STXBP3 PHF10 RPL12P24 YTHDF2 CLK4 ZDHHC17 NFIA DDHD2 MBNL2 TSNAX TAF7L RAB6A RERGL H3-3B IL33 TMEM126B ULK2 SMIM14
MYB DIXDC1 ANKRD42 ZNF224 ZMAT1 INSYN2A ANGPTL5 KLRA1P PRPF39 TAPT1 AFTPH ITPRID2 BCL11A HECA ABCD3 CCDC14 PLEKHH2 GJA1 MTMR11 NMNAT3 ZBTB6 ZNG1F CYP21A2 CUL4A PCDHB4
UVSSA SCAI SRRM1 ZNF772 SLC15A1 ENDOU AL928654.7 SLC16A7 RAB18 RUNDC3B C11orf71 UBE2W LEPR SMNDC1 LNPK RP1-278E11.3 PLEKHF2 BRD10 H3-3A SRSF2 RETREG1 CCL15-CCL14 TPRG1 CEP44 USP42
NT5DC1 EEF1AKMT2 PLAGL1 ABCA5 MPP7 DLG2 CMPK1 ZBTB43 GTF2IP1 RTN1 ZBTB25 DBR1 OR7E28P CDX4 KRT77 SLC25A40 ZBED5 PGAP1 YTHDC2 REEP1 RP11-504P24.3 PPP3CB DORIP1 SLC16A10 TNFRSF13C
